Organism: Homo sapiens
Source: ChEA3 tissue library, ovary
Content: genes co-expressed with the factor in samples of this tissue

Co-expressed genes (300):
NAA11, RP11-874G11.1, AC129492.1, SF3A1, ANKRD24, RP11-385M4.2, KB-1183D5.16, YTHDF2P1, DND1P1, MPC1L, AC006466.5, KCNJ4, CD247, USF1P1, IGLV2-18, MAF, PPIE, CD2, IGLV2-33, OR7E39P, IL17REL, IGBP1P1, ASAH2B, BRWD3, HNRNPA1P76,
HNRNPR, SLC35E1P1, RP11-571F15.3, RPL29P11, CBLN3, CA15P2, ABHD17AP5, FAM111A, RP11-357G3.1, RASL12, RP11-174O3.3, WIPF1, ZNF296, PARP12, CYGB, RP1-203P18.1, TRBV18, NUBP2, FIS1, IGLV10-67, PTGDR, RPS19P6, R3HDM1, RP11-864J10.2, LL22NC03-22A12.12,
ACTG1P11, ACTG1P2, RP1-102E24.6, RNF123, IGLV10-54, SAMD11P1, HECA, AC092718.1, AC006499.2, IGHV3-22, ANP32AP1, C1DP3, KMT5AP1, DRC5, TMEM121, TRBV20-1, CLEC4GP1, GOLGA6L7, FAM50B, ONECUT1, CTD-2616J11.11, E2F6P2, IGLV4-60, AMER1, AKAP13,
FOXB2, GTF2F2, NCKAP5L, USP25, CAPN5, ULBP3, SLC35D3, RP11-534I8.1, MBD6, AKR1D1P1, RP11-399F4.1, LHPP, BATF2, RP11-106M3.2, TCL1A, GSK3A, LTA, HIRA, RP11-314N13.10, OR52P1, OR10Q2P, KRTAP10-8, TOMM22, PPP4R3A, ELOCP28,
SIT1, TTI1, RHEB, DUT, HMGN1, NAA50, AC108039.3, CD99L2, REXO1L12P, YWHAQ, PPFIA1, RAB22A, ERH, HNRNPL, RP1-37E16.12, EDC4, RP11-234A1.1, KRTAP5-6, HNRNPC, IGLVI-70, CHRDL1, MTAP, HDGF, AZIN2, TMPO,
ALOX12B, FOXRED2, RPL11, TEAD1, NUDT21, LARP4, PCNA, ESR2, ZNF664, RP1-128O3.6, UBE2E1, SRSF1, CREBBP, EIF5, SP3, CDK1, STT3B, SLC25A36, SMTNL1, UBE2K, PTPN1, GLO1, PCED1CP, NEMP1, XPO1,
RPL6, CAPRIN1, PPP3R1, ZMIZ1, CDK2AP1, EIF1AX, PPEF1, JAZF1, USP1, MSH2, PPARD, FBXO28, SRSF9, NUP205, CANX, RPL39, UBE2D2, PIP5K1A, RP11-274B21.13, PI4K2B, PPP2R2D, RYK, ZDHHC5, RP1-130H16.18, ETF1,
PSKH1, RAB33A, TM9SF3, PGRMC1, CSNK2A1, LYSMD2, BTBD1, SLC25A3, IGKV1OR2-108, RPL36A, RCBTB1, MIEF2, RAB42P1, HNRNPUL1, AK2, SNX12, PPAT, RAD23B, HNRNPAB, RP11-370B6.1, MTPN, MPEG1, RPS17, PCBP2, SEC61A1,
RP11-686G8.1, MRPS26, RP11-777F6.3, RPL29, LRRC58, CREB1, AC011999.1, RP1-149A16.16, YBX1, HACD2, AC007395.4, PRPS2, NPM1, LRPPRC, ZNF146, C6orf132, RPS4X, UNG, TMEM203, ADO, HNRNPA1, GPR31, AC004066.2, MOAP1, KHDRBS1,
NDC1, CCT4, DBF4, RPS10, CGGBP1, PTBP1, TEX261, TOMM70, DCK, ZNF385A, ATP5MC1P5, PPIA, RP11-382A20.1, BNIP3P11, MCMBP, ACTR2, MYPOP, DHX15, DLL1, RPS24, XRCC5, RDH14, FAM199X, GID8, RBBP7,
MRPL3, RPL4, SRSF2, HMG20A, NUDT8, RP11-241M13.2, RMP64, ALDH3B2, UBA2, COG5, ARPP19, ATP6V0E1P1, RBM12, NUCKS1, NCKIPSD, RPL37P23, KAT6A, RCC2, DUXAP8, RBM27, LRRC8D, RP5-1106E3.1, BTF3, PCBP1, LMNB1,
DNAAF2, TFDP1, SKA2, API5, ZBTB33, PYURF, TOMM20, HNRNPH1, ASF1B, RRAGC, KIF20A, SELENOI, GATA2, MTA1, CBX3, RPS11, CDK2, ATP5F1B, CS, SMIM13, AHCYL1, DESI2, TSPAN3, RP11-15K19.2, BPNT2

Transcription factor: YY1 (YY1 transcription factor)
